Organism: Homo sapiens
Source: Alliance of Genome Resources disease annotations
Evidence codes: IAGP association of genotype and phenotype

Associated genes (1):
- MSN (moesin): implicated, IAGP

Disease: immunodeficiency 50
A combined immunodeficiency characterized by profound lymphopenia, hypogammaglobulinemia, poor immune response to vaccine antigens, fluctuating neutropenia and onset in early childhood of recurrent bacterial or varicella zoster virus infections that has material basis in hemizygous mutation in MSN on chromosome Xq12.
Identifier: DOID:0112001
Synonyms: CID due to moesin deficiency; combined immunodeficiency due to Moesin deficiency; IMD50; immunodeficiency 50, X-linked recessive; MSN-related combined immunodeficiency; MSN-related condition
Parent terms: is a X-linked recessive disease; is a combined immunodeficiency
